Organism: Homo sapiens
Source: Harmonizome dataset CellMarker Gene-Cell Type Associations
Set type: cell type
Association: gene-cell type associations by data aggregation
Measurement: association by data aggregation

Genes (19):
BANK1, CD14, CD19, CD27, CD38, CD40, CD74, CD79A, IGHD, IGHM, IGKC, IGLL1, IGLL5, JCHAIN, LAPTM5, MS4A1, PTPRC, SSR4, VIM

Gene list: B cell_Breast_Human
B cell cell from Breast tissue from Human (CL_0000236) (CellMarker)
